Symphalangism with multiple anomalies of hands and feet
Homo sapiens, Enrichr library Rare Diseases AutoRIF Gene Lists

Set type: genes associated with a disease
Resource: https://amp.pharm.mssm.edu/geneshot/

Genes (62):
ARC, ATP8A2, BMPR1B, CDA, CKAP2, CKAP2L, CKAP4, CPLANE1, CREBBP, DLX1, EDA, EN2, EVC, FAS, FBN1, FBXW4, FES, FGF9, FGFR1, FGFR2, FRAS1, FREM2, GDF5, GDF6, GHRH,
GJA1, GJA3, GJB2, GJB6, GLI3, GRIP1, HOXA13, HOXD13, HP, IFT38, IHH, IRF6, KY, LMBR1, LSS, MEGF8, MYC, MYCN, NODAL, NOG, PALM, PKD1, PKD2, PKHD1, PORCN,
RAB23, SEM1, SHH, SOX10, SOX6, SOX9, STAR, TP63, TRPM2, TWIST1, WNT10B, WNT7A
